Gene group: Parvulins (PARV)
Species: Drosophila melanogaster
Database: FlyBase gene groups
Identifier: FBgg0000948
Parent terms: subgroup of Peptidyl-propyl cis-trans isomerases (PPI)

Members (3):
- CG11858 (uncharacterized protein)
- CG32845 (uncharacterized protein)
- dod (dodo)
